NONHSAG044955
Homo sapiens, miEAA, NPInter mature

microRNAs (2):
- hsa-miR-129-5p
- hsa-miR-218-1-3p
